microRNA set: rRNA modification (GO:0000154)
Species: Homo sapiens
Database: miEAA, GO Annotations indirect mature

microRNAs (31):
hsa-let-7b-5p hsa-miR-1343-5p hsa-miR-149-5p hsa-miR-15a-5p hsa-miR-15b-5p hsa-miR-16-5p hsa-miR-195-5p hsa-miR-19a-3p hsa-miR-19b-3p hsa-miR-26b-5p hsa-miR-3064-5p hsa-miR-3150a-3p hsa-miR-3175 hsa-miR-320e hsa-miR-375-3p hsa-miR-4667-5p hsa-miR-4687-3p hsa-miR-4700-5p hsa-miR-4718 hsa-miR-5000-5p hsa-miR-510-5p hsa-miR-512-5p hsa-miR-5580-5p hsa-miR-589-3p hsa-miR-6504-5p
hsa-miR-6763-5p hsa-miR-6825-5p hsa-miR-759 hsa-miR-7974 hsa-miR-8089 hsa-miR-939-5p
